Cell type: EMSN_227, allen brain
Species: Homo sapiens
Database: Human Reference Atlas ASCT+B tables
Located in: gray matter of forebrain
Organ: allen brain
References: Siletti, Kimberly et al. 2022. "Transcriptomic diversity of cell types across the adult human brain." bioRxiv. https://doi.org/10.1101/2022.10.12.511898; https://doi.org/10.1101/2022.10.12.511898

Gene markers (4):
FHIP1A NPFFR2 ONECUT2 XACT
